Organism: Homo sapiens
Source: Human Phenotype Ontology gene annotations

Genes with this phenotype in their diseases (29):
- ABCC9 (ATP binding cassette subfamily C member 9): hypertrichotic osteochondrodysplasia Cantu type (OMIM:239850)
- AFG2B (AAA ATPase AFG2B): neurodevelopmental disorder with hearing loss and spasticity (OMIM:619616, 1/25)
- APC (APC regulator of Wnt signaling pathway): 5q22 microdeletion syndrome (ORPHA:261584, frequent)
- ARID2 (AT-rich interaction domain 2): Coffin-Siris syndrome 6 (OMIM:617808, 1/1)
- BORCS8 (BLOC-1 related complex subunit 8): neurodegeneration, infantile-onset, with optic atrophy and brain abnormalities (OMIM:620987, 2/2)
- BRCA1 (BRCA1 DNA repair associated): Fanconi anemia, complementation group S (OMIM:617883)
- CDK13 (cyclin dependent kinase 13): congenital heart defects, dysmorphic facial features, and intellectual developmental disorder (OMIM:617360, 1/7)
- CILK1 (ciliogenesis associated kinase 1): endocrine-cerebro-osteodysplasia syndrome (OMIM:612651, 2/6)
- COL11A1 (collagen type XI alpha 1 chain): Marshall syndrome (OMIM:154780); Marshall syndrome (ORPHA:560, very frequent)
- DENND5A (DENN domain containing 5A): developmental and epileptic encephalopathy, 49 (OMIM:617281)
- DONSON (DNA replication fork stabilization factor DONSON): Meier-Gorlin syndrome 10 (OMIM:621528, 2/2)
- DVL1 (dishevelled segment polarity protein 1): autosomal dominant Robinow syndrome 2 (OMIM:616331, 1/1)
- EBF3 (EBF transcription factor 3): hypotonia, ataxia, and delayed development syndrome (OMIM:617330, 2/10)
- GPC4 (glypican 4): Keipert syndrome (OMIM:301026)
- KDM4B (lysine demethylase 4B): intellectual developmental disorder, autosomal dominant 65 (OMIM:619320, 1/9)
- NAA10 (N-alpha-acetyltransferase 10, NatA catalytic subunit): Ogden syndrome (OMIM:300855)
- NAA20 (N-alpha-acetyltransferase 20, NatB catalytic subunit): intellectual developmental disorder, autosomal recessive 73 (OMIM:619717, 1/5)
- NOG (noggin): multiple synostoses syndrome 1 (OMIM:186500)
- NSUN2 (NOP2/Sun RNA methyltransferase 2): intellectual developmental disorder, autosomal recessive 5 (OMIM:611091)
- PAK3 (p21 (RAC1) activated kinase 3): intellectual developmental disorder, X-linked 30 (OMIM:300558, 2/2)
- RPS7 (ribosomal protein S7): Diamond-Blackfan anemia 8 (OMIM:612563)
- SC5D (sterol-C5-desaturase): lathosterolosis (OMIM:607330, 1/1)
- STRADA (STE20 related adaptor alpha): polyhydramnios, megalencephaly, and symptomatic epilepsy (OMIM:611087, 16/16)
- THOC6 (THO complex subunit 6): THOC6-related developmental delay-microcephaly-facial dysmorphism syndrome (ORPHA:363444, occasional)
- TMEM53 (transmembrane protein 53): craniotubular dysplasia, Ikegawa type (OMIM:619727, 1/5)
- TOE1 (target of EGR1, exonuclease): pontocerebellar hypoplasia type 7 (OMIM:614969, 2/13); Pontocerebellar hypoplasia type 7 (ORPHA:284339, frequent)
- TWIST2 (twist family bHLH transcription factor 2): focal facial dermal dysplasia type III (OMIM:227260, 21/23)
- VPS51 (VPS51 subunit of GARP complex): pontocerebellar hypoplasia, type 13 (OMIM:618606)
- WDR26 (WD repeat domain 26): Skraban-Deardorff syndrome (OMIM:617616, 13/15)

Genes in whose patients this phenotype was looked for and not seen (2):
- KMT2D (lysine methyltransferase 2D): Kabuki syndrome 1 (OMIM:147920, 0/3)
- KDM6A (lysine demethylase 6A): Kabuki syndrome 1 (OMIM:147920, 0/3)

Phenotype: Thick upper lip vermilion
Height of the vermilion of the upper lip in the midline more than 2 SD above the mean. Alternatively, an apparently increased height of the vermilion of the upper lip in the frontal view (subjective).
Identifier: HP:0000215
Synonyms: Full upper lip; Full upper lip vermilion; Increased height of upper lip vermilion; Increased volume of upper lip; Increased volume of upper lip vermilion; Plump upper lip
Parent terms: is a Abnormality of upper lip vermillion; is a Thick vermilion border
